Zfp281 (zinc finger protein 281)
Mus musculus, RegNetwork

Targets (9):
- Cdk1 (cyclin dependent kinase 1)
- Dpf2 (double PHD fingers 2)
- Ewsr1 (Ewing sarcoma breakpoint region 1)
- Nacc1 (nucleus accumbens associated 1, BEN and BTB (POZ) domain containing)
- Nanog (Nanog homeobox)
- Nr0b1 (nuclear receptor subfamily 0, group B, member 1)
- Rif1 (replication timing regulatory factor 1)
- Sall4 (spalt like transcription factor 4)
- Slc8a1 (solute carrier family 8 (sodium/calcium exchanger), member 1)
